# positive regulation of toll-like receptor 3 signaling pathway (GO:0034141)

Organism: Mus musculus
Source: miEAA, GO Annotations indirect mature

microRNAs (26):
mmu-miR-19b-3p, mmu-miR-297a-5p, mmu-miR-301b-3p, mmu-miR-129-1-3p, mmu-miR-433-3p, mmu-miR-342-3p, mmu-miR-329-3p, mmu-miR-362-3p, mmu-miR-466q, mmu-miR-340-5p, mmu-miR-201-5p, mmu-miR-203-3p, mmu-miR-124-3p, mmu-miR-3085-3p, mmu-miR-17-5p, mmu-miR-465c-5p, mmu-miR-425-5p, mmu-miR-465b-5p, mmu-miR-1896, mmu-miR-3064-5p, mmu-miR-465a-5p, mmu-miR-30e-5p, mmu-miR-129-2-3p, mmu-miR-21a-5p, mmu-miR-877-5p,
mmu-miR-129-5p
